Gene set: Renal pelvis and ureter transitional cell cancer
Species: Homo sapiens
Database: Enrichr library Rare Diseases AutoRIF ARCHS4 Predictions
Set type: genes associated with a disease
Resource: https://amp.pharm.mssm.edu/geneshot/

Genes (200):
UGGT1, COPG1, CTNNA1, TNFRSF10B, LRRC59, GATAD2A, SDF4, RAB35, ITGB1, SLC4A2, PXDC1, WDR1, PDIA3, NUP205, KDM5C, EXT2, HNRNPU, MAPKAPK2, KIFC1, ANKRD52, GANAB, PDIA4, NECTIN2, SHC1, CERS2,
PARP4, PI4K2B, SH3BP4, NDST1, CD2AP, TGOLN2, XPOT, NUP98, FNDC3B, PALM2AKAP2, GCN1, OSBP, SNX33, SERPINH1, ARFGEF2, EIF3B, IGF2R, LMNB2, TNIP1, TJP2, ITGB5, ADIPOR2, TRIO, LIMA1, FAM120A,
G3BP1, LAMC1, ZFP91, PRPF8, GNG12, ACO1, SLC38A2, TRIM25, NOP9, NFE2L2, DRAM1, XPO1, NFE2L1, ARCN1, FLNA, CRIM1, TMEM63B, CANX, ADAM9, INCENP, TASOR2, ARHGAP11A, LATS2, SZRD1, PDIA6,
MYO1C, PHRF1, ABCC1, IPO7, IER3, LARP1, PICALM, USO1, NOTCH2, UBR4, ISY1-RAB43, TMBIM1, CANT1, EXT1, SEPTIN10, NOMO1, PLCB3, CYFIP1, TRAM1, VCP, WWC2, LMNB1, SEC24D, NACC1, SUPT6H,
PTBP1, UBE2Z, LASP1, MYOF, DLST, TWF1, GPR107, SLC39A7, EIF3A, NAA50, ARHGEF11, SLC39A14, MYO1B, CLIC4, RRBP1, UBE3C, TPM4, ANO6, SRXN1, FLII, HNRNPL, ANXA5, RAI14, PIP5K1A, PTPN11,
SDC4, APH1A, RPN1, HSPA9, CDC42BPB, TRIP10, ATP8B1, ABL1, LMAN1, FUBP3, SP1, CLTC, MLEC, ACTN1, B4GALT5, TRAM2, STK24, UBP1, CNOT1, SNX9, CHPF2, PRKDC, DSE, ICMT, ZDHHC5,
SLC7A1, SURF4, MYO1E, KIRREL1, BLTP2, STRN, GALNT2, VCL, CNOT12, DAG1, NUP153, HUWE1, PVR, ETF1, KDELR2, TRIP12, TM9SF3, ACTR2, MAPKAP1, FLNB, ATP13A3, SPSB1, ASCC3, CALU, LAMP1,
MOGS, SMG5, TLN1, CALR, MGAT4B, ERGIC1, SEC61A1, ZC3H12A, CAPN2, FSTL1, FRMD6, CPD, ENTPD7, MYH9, CTNND1, UPF1, RAD23B, NIBAN2, P4HB, ACTN4, EIF4G1, MMP14, IL13RA1, USP12, HDLBP
